# absent sclerotome

Organism: Mus musculus
Source: Mouse Genome Informatics, Mammalian Phenotype annotations of single-gene genotypes

absence of the group of mesenchymal cells that emerge from the ventromedial part of a somite and migrate toward the notochord to give rise to the ribs and vertebrae

Genes whose perturbation gives this phenotype (3):
- Tcf15 (transcription factor 15): Tcf15<tm1Eno>/Tcf15<tm1Eno> PMID:8955271
- Pax1 (paired box 1): Pax1<un-i>/Pax1<un-i> PMID:16093716
- Mecom (MDS1 and EVI1 complex locus): Mecom<tm1Mmor>/Mecom<tm1Mmor> PMID:9256345

Identifier: MP:0006295
Parent terms: is a abnormal sclerotome morphology
